5-Hydroxyindoleacetaldehyde
Homo sapiens, Harmonizome dataset MW Enzyme Metabolite Associations

Link: https://www.kegg.jp/entry/C05634
Set type: metabolite
Association: protein-metabolite associations from low-throughput or high-throughput metabolomics studies
Measurement: association by data aggregation

Genes (8):
- ALDH1B1 (aldehyde dehydrogenase 1 family member B1)
- ALDH2 (aldehyde dehydrogenase 2 family member)
- ALDH3A2 (aldehyde dehydrogenase 3 family member A2)
- ALDH7A1 (aldehyde dehydrogenase 7 family member A1)
- ALDH9A1 (aldehyde dehydrogenase 9 family member A1)
- AOX1 (aldehyde oxidase 1)
- MAOA (monoamine oxidase A)
- MAOB (monoamine oxidase B)
